microRNA set: intrinsic apoptotic signaling pathway in response to endoplasmic reticulum stress (GO:0070059)
Species: Homo sapiens
Database: miEAA, GO Annotations indirect mature

microRNAs (741):
hsa-let-7a-2-3p, hsa-let-7a-5p, hsa-let-7b-5p, hsa-let-7c-5p, hsa-let-7d-5p, hsa-let-7e-5p, hsa-let-7f-5p, hsa-let-7g-3p, hsa-let-7g-5p, hsa-let-7i-5p, hsa-miR-1-3p, hsa-miR-103a-3p, hsa-miR-106a-3p, hsa-miR-106a-5p, hsa-miR-106b-5p, hsa-miR-107, hsa-miR-1184, hsa-miR-1199-5p, hsa-miR-1200, hsa-miR-1202, hsa-miR-1207-5p, hsa-miR-122-5p, hsa-miR-1224-3p, hsa-miR-1225-3p, hsa-miR-1226-3p,
hsa-miR-1227-3p, hsa-miR-1228-5p, hsa-miR-1229-5p, hsa-miR-122b-3p, hsa-miR-1233-3p, hsa-miR-1233-5p, hsa-miR-1237-3p, hsa-miR-124-3p, hsa-miR-1245b-3p, hsa-miR-1249-5p, hsa-miR-1252-5p, hsa-miR-1257, hsa-miR-125a-5p, hsa-miR-125b-5p, hsa-miR-126-3p, hsa-miR-1265, hsa-miR-1268a, hsa-miR-1268b, hsa-miR-127-5p, hsa-miR-1272, hsa-miR-1273h-5p, hsa-miR-128-3p, hsa-miR-1283, hsa-miR-1284, hsa-miR-1287-5p,
hsa-miR-1289, hsa-miR-1291, hsa-miR-1293, hsa-miR-1297, hsa-miR-1299, hsa-miR-1302, hsa-miR-1303, hsa-miR-1306-5p, hsa-miR-130a-3p, hsa-miR-130b-3p, hsa-miR-130b-5p, hsa-miR-132-3p, hsa-miR-1321, hsa-miR-1324, hsa-miR-1343-3p, hsa-miR-135a-3p, hsa-miR-135a-5p, hsa-miR-136-5p, hsa-miR-139-5p, hsa-miR-140-3p, hsa-miR-141-3p, hsa-miR-142-3p, hsa-miR-142-5p, hsa-miR-143-3p, hsa-miR-144-3p,
hsa-miR-145-3p, hsa-miR-148a-3p, hsa-miR-148b-3p, hsa-miR-148b-5p, hsa-miR-149-3p, hsa-miR-149-5p, hsa-miR-153-3p, hsa-miR-155-5p, hsa-miR-15a-3p, hsa-miR-15a-5p, hsa-miR-15b-5p, hsa-miR-16-1-3p, hsa-miR-16-2-3p, hsa-miR-16-5p, hsa-miR-17-5p, hsa-miR-181a-5p, hsa-miR-181b-5p, hsa-miR-181c-5p, hsa-miR-181d-5p, hsa-miR-182-5p, hsa-miR-1827, hsa-miR-184, hsa-miR-185-5p, hsa-miR-186-5p, hsa-miR-18a-3p,
hsa-miR-18a-5p, hsa-miR-190b-5p, hsa-miR-191-5p, hsa-miR-1910-3p, hsa-miR-1910-5p, hsa-miR-1914-3p, hsa-miR-1915-3p, hsa-miR-192-3p, hsa-miR-192-5p, hsa-miR-193b-3p, hsa-miR-193b-5p, hsa-miR-194-5p, hsa-miR-195-3p, hsa-miR-195-5p, hsa-miR-196b-5p, hsa-miR-197-5p, hsa-miR-1976, hsa-miR-199a-5p, hsa-miR-19a-3p, hsa-miR-19b-3p, hsa-miR-200a-3p, hsa-miR-200b-3p, hsa-miR-200c-3p, hsa-miR-203a-5p, hsa-miR-203b-3p,
hsa-miR-204-3p, hsa-miR-204-5p, hsa-miR-205-5p, hsa-miR-2054, hsa-miR-206, hsa-miR-208a-5p, hsa-miR-208b-5p, hsa-miR-20a-5p, hsa-miR-20b-3p, hsa-miR-20b-5p, hsa-miR-21-3p, hsa-miR-21-5p, hsa-miR-211-3p, hsa-miR-211-5p, hsa-miR-2116-5p, hsa-miR-212-3p, hsa-miR-214-3p, hsa-miR-215-5p, hsa-miR-218-5p, hsa-miR-219a-5p, hsa-miR-219b-3p, hsa-miR-22-5p, hsa-miR-221-3p, hsa-miR-221-5p, hsa-miR-222-3p,
hsa-miR-224-5p, hsa-miR-2392, hsa-miR-24-2-5p, hsa-miR-24-3p, hsa-miR-2467-3p, hsa-miR-25-3p, hsa-miR-2682-3p, hsa-miR-26a-1-3p, hsa-miR-26a-5p, hsa-miR-26b-5p, hsa-miR-2861, hsa-miR-296-3p, hsa-miR-296-5p, hsa-miR-298, hsa-miR-29a-3p, hsa-miR-29b-3p, hsa-miR-29c-3p, hsa-miR-301a-3p, hsa-miR-301b-3p, hsa-miR-302a-3p, hsa-miR-302a-5p, hsa-miR-302b-3p, hsa-miR-302b-5p, hsa-miR-302c-3p, hsa-miR-302d-3p,
hsa-miR-302d-5p, hsa-miR-302e, hsa-miR-302f, hsa-miR-3074-5p, hsa-miR-30a-5p, hsa-miR-30b-3p, hsa-miR-30b-5p, hsa-miR-30c-1-3p, hsa-miR-30c-2-3p, hsa-miR-30c-5p, hsa-miR-30d-5p, hsa-miR-30e-5p, hsa-miR-31-5p, hsa-miR-3115, hsa-miR-3116, hsa-miR-3117-5p, hsa-miR-3120-3p, hsa-miR-3122, hsa-miR-3124-3p, hsa-miR-3132, hsa-miR-3135b, hsa-miR-3140-3p, hsa-miR-3141, hsa-miR-3144-5p, hsa-miR-3145-5p,
hsa-miR-3149, hsa-miR-3150b-3p, hsa-miR-3151-5p, hsa-miR-3154, hsa-miR-3161, hsa-miR-3163, hsa-miR-3166, hsa-miR-3168, hsa-miR-3170, hsa-miR-3173-3p, hsa-miR-3180-5p, hsa-miR-3184-5p, hsa-miR-3185, hsa-miR-3190-3p, hsa-miR-3191-3p, hsa-miR-3192-5p, hsa-miR-3194-3p, hsa-miR-3199, hsa-miR-32-5p, hsa-miR-3201, hsa-miR-3202, hsa-miR-323a-3p, hsa-miR-323a-5p, hsa-miR-326, hsa-miR-328-5p,
hsa-miR-329-5p, hsa-miR-330-5p, hsa-miR-331-3p, hsa-miR-335-5p, hsa-miR-338-3p, hsa-miR-338-5p, hsa-miR-33b-5p, hsa-miR-340-5p, hsa-miR-342-3p, hsa-miR-34a-3p, hsa-miR-34a-5p, hsa-miR-34b-3p, hsa-miR-34b-5p, hsa-miR-34c-5p, hsa-miR-3605-5p, hsa-miR-3606-5p, hsa-miR-3609, hsa-miR-361-3p, hsa-miR-3612, hsa-miR-3613-3p, hsa-miR-3614-5p, hsa-miR-3620-3p, hsa-miR-3622a-3p, hsa-miR-3622b-3p, hsa-miR-3622b-5p,
hsa-miR-363-3p, hsa-miR-363-5p, hsa-miR-3650, hsa-miR-3652, hsa-miR-365a-3p, hsa-miR-365a-5p, hsa-miR-365b-3p, hsa-miR-365b-5p, hsa-miR-3663-3p, hsa-miR-3663-5p, hsa-miR-3666, hsa-miR-367-3p, hsa-miR-3679-3p, hsa-miR-3689a-3p, hsa-miR-3689b-3p, hsa-miR-3689c, hsa-miR-3690, hsa-miR-3714, hsa-miR-371a-5p, hsa-miR-371b-5p, hsa-miR-372-3p, hsa-miR-372-5p, hsa-miR-373-3p, hsa-miR-373-5p, hsa-miR-374a-3p,
hsa-miR-374a-5p, hsa-miR-374b-3p, hsa-miR-375-3p, hsa-miR-376c-3p, hsa-miR-378a-5p, hsa-miR-378j, hsa-miR-382-3p, hsa-miR-383-3p, hsa-miR-3907, hsa-miR-3913-3p, hsa-miR-3913-5p, hsa-miR-3915, hsa-miR-3926, hsa-miR-3928-3p, hsa-miR-3929, hsa-miR-3934-5p, hsa-miR-3940-5p, hsa-miR-3943, hsa-miR-3960, hsa-miR-3972, hsa-miR-3976, hsa-miR-411-5p, hsa-miR-412-3p, hsa-miR-421, hsa-miR-423-5p,
hsa-miR-424-5p, hsa-miR-425-5p, hsa-miR-4251, hsa-miR-4254, hsa-miR-4255, hsa-miR-4257, hsa-miR-4264, hsa-miR-4270, hsa-miR-4271, hsa-miR-4277, hsa-miR-4279, hsa-miR-4284, hsa-miR-4285, hsa-miR-4286, hsa-miR-4289, hsa-miR-429, hsa-miR-4295, hsa-miR-4298, hsa-miR-4300, hsa-miR-4302, hsa-miR-4303, hsa-miR-4305, hsa-miR-4306, hsa-miR-4308, hsa-miR-4310,
hsa-miR-4311, hsa-miR-4319, hsa-miR-4320, hsa-miR-4324, hsa-miR-4328, hsa-miR-4329, hsa-miR-433-5p, hsa-miR-4422, hsa-miR-4425, hsa-miR-4430, hsa-miR-4433a-3p, hsa-miR-4433b-3p, hsa-miR-4433b-5p, hsa-miR-4434, hsa-miR-4436a, hsa-miR-4441, hsa-miR-4446-3p, hsa-miR-4446-5p, hsa-miR-4447, hsa-miR-4450, hsa-miR-4458, hsa-miR-4462, hsa-miR-4463, hsa-miR-4464, hsa-miR-4465,
hsa-miR-4466, hsa-miR-4467, hsa-miR-4472, hsa-miR-4477a, hsa-miR-4478, hsa-miR-448, hsa-miR-4483, hsa-miR-4491, hsa-miR-4492, hsa-miR-4494, hsa-miR-4498, hsa-miR-449a, hsa-miR-4500, hsa-miR-4506, hsa-miR-4507, hsa-miR-4508, hsa-miR-450a-1-3p, hsa-miR-450b-3p, hsa-miR-450b-5p, hsa-miR-4510, hsa-miR-4514, hsa-miR-4516, hsa-miR-4517, hsa-miR-4519, hsa-miR-451a,
hsa-miR-451b, hsa-miR-4523, hsa-miR-4524a-5p, hsa-miR-4524b-3p, hsa-miR-4524b-5p, hsa-miR-4530, hsa-miR-4531, hsa-miR-4533, hsa-miR-4539, hsa-miR-454-3p, hsa-miR-455-3p, hsa-miR-4635, hsa-miR-4640-3p, hsa-miR-4644, hsa-miR-4645-3p, hsa-miR-4646-5p, hsa-miR-4649-3p, hsa-miR-4651, hsa-miR-4652-5p, hsa-miR-4653-3p, hsa-miR-4657, hsa-miR-4667-3p, hsa-miR-4667-5p, hsa-miR-4668-3p, hsa-miR-4677-5p,
hsa-miR-4680-5p, hsa-miR-4683, hsa-miR-4687-3p, hsa-miR-4688, hsa-miR-4692, hsa-miR-4695-5p, hsa-miR-4697-3p, hsa-miR-4698, hsa-miR-4700-3p, hsa-miR-4700-5p, hsa-miR-4708-5p, hsa-miR-4709-3p, hsa-miR-4710, hsa-miR-4716-5p, hsa-miR-4722-5p, hsa-miR-4725-3p, hsa-miR-4726-3p, hsa-miR-4728-5p, hsa-miR-4731-5p, hsa-miR-4733-3p, hsa-miR-4738-3p, hsa-miR-4739, hsa-miR-4740-5p, hsa-miR-4743-5p, hsa-miR-4746-3p,
hsa-miR-4747-5p, hsa-miR-4748, hsa-miR-4752, hsa-miR-4753-3p, hsa-miR-4755-3p, hsa-miR-4755-5p, hsa-miR-4756-5p, hsa-miR-4763-3p, hsa-miR-4764-5p, hsa-miR-4767, hsa-miR-4768-3p, hsa-miR-4770, hsa-miR-4775, hsa-miR-4777-5p, hsa-miR-4779, hsa-miR-4782-5p, hsa-miR-4784, hsa-miR-4786-5p, hsa-miR-4790-3p, hsa-miR-4791, hsa-miR-4793-5p, hsa-miR-4794, hsa-miR-4795-5p, hsa-miR-4803, hsa-miR-483-3p,
hsa-miR-484, hsa-miR-485-5p, hsa-miR-486-3p, hsa-miR-490-3p, hsa-miR-491-5p, hsa-miR-493-3p, hsa-miR-494-3p, hsa-miR-496, hsa-miR-497-5p, hsa-miR-498-5p, hsa-miR-5000-3p, hsa-miR-5000-5p, hsa-miR-5001-5p, hsa-miR-5006-3p, hsa-miR-5006-5p, hsa-miR-5008-5p, hsa-miR-5010-3p, hsa-miR-502-5p, hsa-miR-503-5p, hsa-miR-504-5p, hsa-miR-506-5p, hsa-miR-5088-3p, hsa-miR-5088-5p, hsa-miR-5089-5p, hsa-miR-5090,
hsa-miR-510-3p, hsa-miR-512-3p, hsa-miR-513c-5p, hsa-miR-514b-5p, hsa-miR-516b-5p, hsa-miR-517-5p, hsa-miR-518a-5p, hsa-miR-5191, hsa-miR-5192, hsa-miR-5193, hsa-miR-5194, hsa-miR-5196-5p, hsa-miR-519a-3p, hsa-miR-519b-3p, hsa-miR-519c-3p, hsa-miR-519d-3p, hsa-miR-520a-3p, hsa-miR-520b-3p, hsa-miR-520c-3p, hsa-miR-520d-3p, hsa-miR-520e-3p, hsa-miR-520g-3p, hsa-miR-520h, hsa-miR-526b-3p, hsa-miR-527,
hsa-miR-539-5p, hsa-miR-541-3p, hsa-miR-544b, hsa-miR-548ah-5p, hsa-miR-548at-5p, hsa-miR-548az-5p, hsa-miR-548c-3p, hsa-miR-548n, hsa-miR-548p, hsa-miR-548s, hsa-miR-548t-5p, hsa-miR-548u, hsa-miR-552-3p, hsa-miR-5571-5p, hsa-miR-5581-3p, hsa-miR-5582-5p, hsa-miR-5584-3p, hsa-miR-5586-3p, hsa-miR-5589-5p, hsa-miR-5590-3p, hsa-miR-5591-5p, hsa-miR-561-3p, hsa-miR-5683, hsa-miR-5684, hsa-miR-5691,
hsa-miR-5692a, hsa-miR-5697, hsa-miR-570-3p, hsa-miR-5703, hsa-miR-5706, hsa-miR-574-5p, hsa-miR-582-5p, hsa-miR-583, hsa-miR-584-3p, hsa-miR-585-3p, hsa-miR-590-3p, hsa-miR-593-5p, hsa-miR-605-3p, hsa-miR-6069, hsa-miR-607, hsa-miR-6073, hsa-miR-608, hsa-miR-6081, hsa-miR-6088, hsa-miR-6089, hsa-miR-6090, hsa-miR-610, hsa-miR-6127, hsa-miR-6128, hsa-miR-6129,
hsa-miR-6130, hsa-miR-6131, hsa-miR-6132, hsa-miR-6133, hsa-miR-615-3p, hsa-miR-616-5p, hsa-miR-6165, hsa-miR-619-5p, hsa-miR-625-5p, hsa-miR-630, hsa-miR-633, hsa-miR-637, hsa-miR-642a-3p, hsa-miR-642a-5p, hsa-miR-642b-3p, hsa-miR-644a, hsa-miR-645, hsa-miR-646, hsa-miR-649, hsa-miR-650, hsa-miR-6500-3p, hsa-miR-6501-5p, hsa-miR-6502-3p, hsa-miR-6504-3p, hsa-miR-6506-5p,
hsa-miR-6507-5p, hsa-miR-651-5p, hsa-miR-6511a-5p, hsa-miR-6513-5p, hsa-miR-654-5p, hsa-miR-656-5p, hsa-miR-661, hsa-miR-663a, hsa-miR-664a-5p, hsa-miR-665, hsa-miR-670-3p, hsa-miR-6717-5p, hsa-miR-6720-3p, hsa-miR-6721-5p, hsa-miR-6726-5p, hsa-miR-6727-5p, hsa-miR-6730-3p, hsa-miR-6730-5p, hsa-miR-6731-5p, hsa-miR-6732-5p, hsa-miR-6733-3p, hsa-miR-6734-5p, hsa-miR-6738-5p, hsa-miR-6742-3p, hsa-miR-6742-5p,
hsa-miR-6743-5p, hsa-miR-6745, hsa-miR-6746-5p, hsa-miR-6748-5p, hsa-miR-6749-3p, hsa-miR-675-5p, hsa-miR-6751-3p, hsa-miR-6752-5p, hsa-miR-6753-5p, hsa-miR-6754-3p, hsa-miR-6754-5p, hsa-miR-6756-5p, hsa-miR-6757-3p, hsa-miR-6758-5p, hsa-miR-6760-5p, hsa-miR-6761-5p, hsa-miR-6764-5p, hsa-miR-6765-3p, hsa-miR-6766-5p, hsa-miR-6769a-3p, hsa-miR-6769a-5p, hsa-miR-6769b-5p, hsa-miR-6770-5p, hsa-miR-6771-5p, hsa-miR-6775-5p,
hsa-miR-6776-5p, hsa-miR-6778-5p, hsa-miR-6779-5p, hsa-miR-6780a-5p, hsa-miR-6780b-5p, hsa-miR-6781-3p, hsa-miR-6783-3p, hsa-miR-6784-5p, hsa-miR-6785-5p, hsa-miR-6787-3p, hsa-miR-6788-5p, hsa-miR-6789-3p, hsa-miR-6795-3p, hsa-miR-6795-5p, hsa-miR-6796-5p, hsa-miR-6797-5p, hsa-miR-6805-3p, hsa-miR-6807-5p, hsa-miR-6808-5p, hsa-miR-6810-5p, hsa-miR-6818-5p, hsa-miR-6820-5p, hsa-miR-6821-5p, hsa-miR-6827-5p, hsa-miR-6828-5p,
hsa-miR-6832-3p, hsa-miR-6832-5p, hsa-miR-6833-5p, hsa-miR-6835-3p, hsa-miR-6836-5p, hsa-miR-6838-5p, hsa-miR-6839-5p, hsa-miR-6840-3p, hsa-miR-6842-5p, hsa-miR-6847-5p, hsa-miR-6851-3p, hsa-miR-6855-5p, hsa-miR-6856-5p, hsa-miR-6857-3p, hsa-miR-6867-5p, hsa-miR-6868-5p, hsa-miR-6871-5p, hsa-miR-6872-3p, hsa-miR-6873-5p, hsa-miR-6874-3p, hsa-miR-6878-5p, hsa-miR-6883-5p, hsa-miR-6884-5p, hsa-miR-6885-5p, hsa-miR-6886-3p,
hsa-miR-6887-3p, hsa-miR-6887-5p, hsa-miR-6888-5p, hsa-miR-6889-3p, hsa-miR-6890-3p, hsa-miR-6890-5p, hsa-miR-6891-5p, hsa-miR-6893-5p, hsa-miR-6894-5p, hsa-miR-7-5p, hsa-miR-708-5p, hsa-miR-7109-3p, hsa-miR-7109-5p, hsa-miR-7110-5p, hsa-miR-7151-3p, hsa-miR-7152-3p, hsa-miR-7152-5p, hsa-miR-7154-3p, hsa-miR-7155-5p, hsa-miR-7157-5p, hsa-miR-7158-3p, hsa-miR-7160-5p, hsa-miR-7161-5p, hsa-miR-744-5p, hsa-miR-759,
hsa-miR-760, hsa-miR-762, hsa-miR-765, hsa-miR-766-3p, hsa-miR-766-5p, hsa-miR-769-3p, hsa-miR-7845-5p, hsa-miR-7847-3p, hsa-miR-7851-3p, hsa-miR-7977, hsa-miR-8052, hsa-miR-8053, hsa-miR-8057, hsa-miR-8063, hsa-miR-8065, hsa-miR-8066, hsa-miR-8068, hsa-miR-8072, hsa-miR-8073, hsa-miR-8085, hsa-miR-8087, hsa-miR-8089, hsa-miR-875-3p, hsa-miR-876-3p, hsa-miR-877-3p,
hsa-miR-887-5p, hsa-miR-891a-3p, hsa-miR-892b, hsa-miR-9-5p, hsa-miR-920, hsa-miR-92a-1-5p, hsa-miR-92a-2-5p, hsa-miR-92a-3p, hsa-miR-92b-3p, hsa-miR-93-5p, hsa-miR-935, hsa-miR-938, hsa-miR-940, hsa-miR-95-5p, hsa-miR-96-5p, hsa-miR-98-5p
